# Glycosphingolipid biosynthesis - lacto and neolacto series

Organism: Homo sapiens
Source: miEAA, miRPathDB KEGG mature

microRNAs (3):
hsa-miR-10a-3p, hsa-miR-3922-3p, hsa-miR-3977
